Organism: Caenorhabditis elegans
Source: WormEnrichr library RNAi Phenotypes WormBase 2018
Set type: genes associated with a phenotype

Genes (110):
- unc-64 (Syntaxin-1A homolog)
- lpd-8
- spg-7 (AFG3-like protein spg-7)
- egl-4 (cGMP-dependent protein kinase;cGMP-dependent protein kinase egl-4)
- unc-43 (Calcium/calmodulin-dependent protein kinase II association-domain domain-containing protein;Calcium/calmodulin-dependent protein kinase type II)
- rab-10 (Ras-related protein Rab-10)
- unc-85 (putative histone chaperone asf-1)
- clp-7 (Calpain catalytic domain-containing protein)
- unc-96 (CRE-UNC-96 protein)
- ints-6 (VWFA domain-containing protein)
- rol-3 (Protein roller-3)
- egl-30 (Guanine nucleotide-binding protein subunit alpha)
- clp-6 (Calpain catalytic domain-containing protein)
- unc-62 (Homeobox protein unc-62)
- unc-120 (Serum response factor homolog)
- clp-3 (Calpain catalytic domain-containing protein)
- ced-9 (Apoptosis regulator ced-9)
- mup-2 (Troponin T)
- zyx-1 (Zyxin)
- icln-1 (Methylosome subunit pICln)
- pat-3 (Integrin beta pat-3)
- unc-89 (Muscle M-line assembly protein unc-89)
- ina-1 (Integrin alpha ina-1)
- unc-52 (Basement membrane proteoglycan;Basement membrane-specific heparan sulfate proteoglycan core protein;Ig-like domain-containing protein)
- sqt-3 (Collagen triple helix repeat protein;Cuticle collagen 1)
- unc-7 (Innexin;Innexin unc-7)
- unc-112 (Protein unc-112)
- Y47G6A.15 (DUF148 domain-containing protein)
- unc-31 (Calcium-dependent secretion activator)
- unc-78 (Actin-interacting protein 1)
- egl-9 (Hypoxia-inducible factor prolyl hydroxylase)
- mccc-2 (putative methylcrotonoyl-CoA carboxylase beta chain, mitochondrial)
- uig-1 (PH domain-containing protein;Protein vav)
- unc-41 (Putative stoned B-like protein)
- klf-3 (Kruppel-like factor 3)
- unc-60 (Actin-depolymerizing factor 2)
- lact-9 (Beta-lactamase-related domain-containing protein)
- itr-1 (Inositol 1,4,5-trisphosphate receptor itr-1)
- eat-18 (uncharacterized protein)
- tln-1 (FERM domain-containing protein;I/LWEQ domain-containing protein;Talin central domain-containing protein)
- pan-1 (P-granule-associated novel protein 1)
- asfl-1 (putative histone chaperone asf-1-like protein)
- hsp-60 (Chaperonin homolog Hsp-60, mitochondrial;Heat shock protein 60)
- immt-2 (MICOS complex subunit MIC60-2)
- gas-1 (putative NADH dehydrogenase)
- mrpl-12 (Mitochondrial Ribosomal Protein, Large)
- etfa-1 (putative electron transfer flavoprotein subunit alpha, mitochondrial)
- immt-1 (MICOS complex subunit MIC60-1)
- unc-53 (Adapter protein unc-53;Calponin-homology (CH) domain-containing protein)
- misc-1 (Mitochondrial 2-oxoglutarate/malate carrier protein)
- gop-3 (SAM50-like protein gop-3)
- unc-46 (Lysosome-associated membrane glycoprotein 5)
- cdc-42 (Cell division control protein 42 homolog)
- clpp-1 (ATP-dependent Clp protease proteolytic subunit 1, mitochondrial)
- eat-3 (Dynamin-like GTPase OPA1, mitochondrial)
- unc-82 (Protein kinase domain-containing protein)
- ifa-3 (Intermediate filament protein ifa-3)
- fzo-1 (Transmembrane GTPase fzo-1)
- ubl-5 (Ubiquitin-like protein 5)
- dim-1 (Disorganized muscle protein 1)
- unc-26 (Synaptojanin)
- atn-1 (Alpha-actinin, sarcomeric)
- pat-6 (Paralyzed arrest at two-fold protein 6)
- unc-97 (LIM domain-containing protein unc-97)
- ire-1 (Serine/threonine-protein kinase;non-specific serine/threonine protein kinase)
- drp-1 (Dynamin-1-like protein drp-1)
- hsp-6 (Heat shock protein hsp-6)
- nuaf-3 (NADH dehydrogenase)
- mrpl-42 (Large ribosomal subunit protein mL42)
- unc-77 (Sodium leak channel NALCN)
- egl-3 (Neuroendocrine convertase 2)
- unc-76 (MitMem_reg domain-containing protein;UNC-76)
- tra-3 (Calpain-5)
- mua-6 (Intermediate filament protein ifa-2)
- sel-10 (F-box/WD repeat-containing protein sel-10)
- mask-1 (Ankyrin repeat and KH domain-containing protein mask-1;K Homology domain-containing protein)
- dnj-27 (DnaJ homolog subfamily C member 10;Thioredoxin domain-containing protein)
- rol-1 (Nematode cuticle collagen N-terminal domain-containing protein)
- unc-61 (Septin;Septin-type G domain-containing protein)
- egl-6 (G-protein coupled receptors family 1 profile domain-containing protein)
- clp-1 (Calpain clp-1)
- unc-9 (Innexin;Innexin unc-9)
- phb-2 (Mitochondrial prohibitin complex protein 2)
- deb-1 (Vinculin)
- F45H10.2 (Cytochrome b-c1 complex subunit 8)
- lev-10 (CUB domain-containing protein)
- letm-1 (Mitochondrial proton/calcium exchanger protein)
- egl-20 (Protein Wnt)
- vab-10 (Calponin-homology (CH) domain-containing protein;GAR domain-containing protein;Microtubule-actin cross-linking factor 1;Nesprin-1;Spectrin beta chain)
- unc-79 (Uncoordinated protein 79)
- hach-1 (3-hydroxyisobutyryl-CoA hydrolase, mitochondrial)
- chch-3 (MICOS complex subunit MIC19)
- lpl-1 (Octanoyl-)
- rol-6 (Cuticle collagen rol-6)
- cox-5B (COX5B-domain-containing protein)
- unc-25 (Glutamate decarboxylase;Glutamate decarboxylase 1)
- F32F2.4 (HutD family protein)
- pat-4 (Integrin-linked protein kinase homolog pat-4)
- unc-51 (Serine/threonine-protein kinase unc-51)
- clp-4 (Calpain clp-4)
- eat-6 (Sodium/potassium-transporting ATPase subunit alpha)
- mup-4 (Transmembrane matrix receptor MUP-4)
- gcn-2 (Eukaryotic translation initiation factor 2-alpha kinase gcn-2)
- lin-29 (C2H2-type domain-containing protein;Zinc finger transcription factor lin-29)
- unc-22 (Twitchin;non-specific serine/threonine protein kinase)
- iscu-1 (NIF system FeS cluster assembly NifU N-terminal domain-containing protein)
- lsy-22 (STI1 domain-containing protein)
- dve-1 (Homeobox protein dve-1)
- pat-2 (Integrin alpha pat-2)
- moma-1 (MICOS complex subunit MIC27)

Gene set: mitochondria morphology variant WBPhenotype:0001401
